Organism: Homo sapiens
Source: miEAA, NPInter mature

microRNAs (53):
- hsa-miR-106a-3p
- hsa-miR-760
- hsa-miR-3129-5p
- hsa-miR-144-3p
- hsa-miR-217-5p
- hsa-miR-551b-5p
- hsa-miR-526b-3p
- hsa-miR-369-3p
- hsa-miR-494-3p
- hsa-miR-5688
- hsa-miR-329-3p
- hsa-miR-362-5p
- hsa-miR-18b-5p
- hsa-miR-219a-5p
- hsa-miR-106b-3p
- hsa-miR-429
- hsa-miR-433-3p
- hsa-miR-20b-3p
- hsa-miR-18a-3p
- hsa-miR-4735-5p
- hsa-miR-4782-5p
- hsa-miR-582-3p
- hsa-miR-199a-5p
- hsa-miR-130a-3p
- hsa-miR-3666
- hsa-miR-519d-3p
- hsa-miR-188-3p
- hsa-miR-370-3p
- hsa-miR-495-3p
- hsa-miR-3139
- hsa-miR-323a-3p
- hsa-miR-200b-5p
- hsa-miR-708-3p
- hsa-miR-19b-1-5p
- hsa-miR-339-5p
- hsa-miR-211-3p
- hsa-miR-187-3p
- hsa-miR-93-3p
- hsa-miR-200c-3p
- hsa-miR-204-3p
- hsa-miR-301a-3p
- hsa-miR-199b-5p
- hsa-miR-551a
- hsa-miR-28-3p
- hsa-miR-130b-3p
- hsa-miR-500b-5p
- hsa-miR-4295
- hsa-miR-543
- hsa-miR-214-5p
- hsa-miR-454-3p
- hsa-miR-103a-2-5p
- hsa-miR-301b-3p
- hsa-miR-149-3p

microRNA set: NONHSAG012223
